Transcription factor: TBX4 (T-box transcription factor 4)
Species: Homo sapiens
Database: ChEA3 tissue library, fibroblast
Content: genes co-expressed with the factor in samples of this tissue

Co-expressed genes (300):
FOXF2, OSR2, PGM5, DAAM2, KIF1C, ADGRD1, SH3PXD2A, MASP1, CROCC2, SIM1, IRAG1, ATP2B4, OR2A4, SLC34A3, ATP5F1AP7, CEMIP, ARL2BPP3, RP11-1H8.6, RP4-560B9.5, KLHL29, OR52E1, INS, MTCO1P35, OR2L6P, RP1-37N7.5,
RP11-498M14.1, OR11H6, AC009263.2, IGKV1D-43, IGLV4-69, IMPDH1P4, XPO6P1, GCG, AC002310.10, CTLA4, GKN2, KANK2, FOLH1B, ELOBP1, RP5-837J1.1, IGFBP4, RPS10P3, RP11-632C17__A.1, CNTNAP1, NCOR1P1, BOC, TRAK2, DASS-23B5.1, CLIC6, AC115617.2,
ADAM33, REXO1L6P, MAPK3, RPL23AP46, SKOR2, CAPN8, NXN, ACTG1P19, RP11-120J4.1, SPOCD1, TSHZ1, TEAD3, FOXB2, RP11-298C3.2, RPL7P17, CD300E, ACTBP9, ANKRD13A, FIBCD1, KRT38, AR, SERTM1, CH17-39B16.5, FOLH1, IGLC1,
MUC5AC, TBX2, C1RL, CTD-2651B20.4, MUC15, PODN, AC127070.1, TINAGL1, RP11-113A11.1, AC090804.1, LZTS2, FHL1, ALDH1A1, MYO16, SCN4B, FYCO1, LMCD1, PLEKHA4, ZDHHC8BP, IGHV3-33, DAPK2, CPZ, LMOD1, MYO1C, AC010677.5,
TP53I11, ADAMTS20, TIMCCP1, ADCY3, MAB21L1, TNS3, CHD3, PDE4A, ALDH3B1, DENND2B, KCND3, ZSWIM9, CD4, RP11-17M15.2, SEMA3B, AC108039.1, EEF1B2P6, ADAM5, NBPF14, PTGR3, RP11-438J1.1, SCARA3, SVEP1, CDK11A, ARHGEF5,
EFCAB3, EPHB6, CAMTA2, SPEG, RPL29P11, ADCY4, ADGRA2, CLIP3, LRRC77P, TRIOBP, FBLN1, SRC, HS3ST6, MYLK, C22orf46P, DEF6, GRIA1, MRGPRF, MT1L, NSFP1, ARRDC4, TRIM8, FBXL7, MINK1, SETD1B,
SORBS3, ARNT2, CYP11A1, ZYX, RUNX1, RPL34P27, HOXA11, NFASC, BCL2L2, MAF, MAP4, USP53, NLRC5, FGFR1, SP8, LRRC63, AL021546.6, TRIM6, RBPMS, ARHGEF25, PDE4DIP, FGD1, AC129492.1, CAVIN1, CACNA1C,
C1R, AKAP17A, ABLIM3, MT1M, MTRNR2L5, NIBAN2, STAT6, SOD3, NID2, SH3BP2, PHC2, LRRC37A4P, DLST, THNSL2, AC005086.3, DRAM1, RPSAP46, WNT5A, RIN3, RPS4Y1, TTC7A, TBC1D9B, ABCC3, TSPOAP1, C3orf18,
FHOD3, FGF10, MC2R, JAZF1, SLC1A7, NBPF20, ARID5A, CTDSP2, AC005251.3, SHOX2, FHIP2B, CCDC71L, SBNO2, RPL4P5, GTF2IRD2B, NR2F1, RNPEPL1, C10orf53, CCL13, ADAMTS1, IGHM, GALNT6, KANSL3, RPSAP12, FLOT2,
RP11-12M9.4, SAMD4A, ALPK2, WASHC2A, MAP4K2, KCNA3, RP11-74C1.2, ANXA11, GJD3, ALX4, PPARD, MYL9, MBL1P, SCN4A, SH3BP5L, RP4-791C19.1, TNFSF12, TBX5, MUC1, NBPF3, AHRR, PPP1R14BP3, GPSM1, NFIC, MGLL,
DMPK, PLEKHO2, DOCK1, VGLL3, IKBKB, CTIF, RNF10, RPL7P32, ARHGEF34P, RASL11A, OAF, SYDE1, TNS2, AC063976.7, VDR, NFIL3, GPSM3, TMEM78, RTN2, GSTK1, TEAD1, TNRC18, ZBTB47, IL1R1, GAGE12F,
GAGE12G, EVA1B, CXCL12, RP11-958N24.1, DENND1A, CORO2B, SRRM4, FBLIM1, ZCCHC24, PTPN13, AC234582.2, ARHGEF17, SHROOM3, CENPB, STIM1, AC138969.4, CALHM2, PKD1P1, NR1H3, COL16A1, SPATA20, KIRREL3, ATP8B1, RPL5P9, RAB3B
